Organism: Homo sapiens
Source: miEAA, miRTarBase mature

microRNAs (24):
- hsa-miR-1-3p
- hsa-miR-1301-3p
- hsa-miR-148a-5p
- hsa-miR-16-2-3p
- hsa-miR-195-3p
- hsa-miR-216a-5p
- hsa-miR-30a-5p
- hsa-miR-30d-5p
- hsa-miR-371a-5p
- hsa-miR-371b-5p
- hsa-miR-372-5p
- hsa-miR-373-5p
- hsa-miR-4290
- hsa-miR-4660
- hsa-miR-4762-5p
- hsa-miR-5047
- hsa-miR-505-3p
- hsa-miR-616-5p
- hsa-miR-6516-5p
- hsa-miR-6872-3p
- hsa-miR-6892-3p
- hsa-miR-7156-3p
- hsa-miR-760
- hsa-miR-8485

microRNA set: DROSHA
